Gene set: BL3234 (DDX27)
Species: Homo sapiens
Database: Harmonizome dataset NURSA Protein Complexes
Set type: protein complex
Association: protein-protein complex associations by identification of protein in complex recovered using IP-MS
Measurement: protein complex by immuno-precipitation followed by mass spectrometry

Genes (113):
ACTL6A, ALKBH5, ALYREF, BOP1, CBR1, CDC5L, CFAP20, CLTC, DARS1, DDX17, DDX21, DDX27, DDX41, DDX5, DHX9, DLAT, EEF1G, ELOA, EPRS1, EXOSC10, EXOSC2, EXOSC4, FBXO28, FDPS, FEN1,
FLNA, H1-10, H2BC10, HNRNPR, HNRNPU, HSPA1B, HSPA2, HSPA5, HSPA6, HSPA8, HSPD1, ILF3, IMP4, ITIH2, KARS1, LARS1, LMNA, LOC391722, MAD1L1, MAPT, MARS1, MDC1, MED30, MKI67, MYH9,
MYL12A, NAT10, NBEA, NOP2, NUCLEOLIN, NUMA1, PBRM1, PCBP3, PDHX, PES1, PGAM5, POLDIP3, PPP6R2, PUF60, RARS1, RBBP7, RBMX, RFC2, RIF1, RPL10, RPL10A, RPL11, RPL12, RPL13, RPL15,
RPL18, RPL19, RPL24, RPL7, RPL7A, RPL7L1, RPLP0, RPS16, RPS2, RPS25, RPS3, RPS3A, RPS8, RPS9, RUVBL2, SF3B4, SKP1, SMARCA5, SMARCE1, SNU13, SRP14, TARDBP, TBC1D5, TCOF1, THSD1,
TOP2A, TOP2B, TRARG1, TUBA3E, TUBB, TUBB2A, TUBB4B, TUBB6, U2AF1, VIRMA, WDR12, WTAP, YBX1
